Disease: stomach carcinoma
Species: Saccharomyces cerevisiae S288C
Database: Alliance of Genome Resources disease annotations
Description: A stomach cancer that is located in the stomach.
Identifier: DOID:5517
Synonyms: cancer of the stomach; carcinoma of stomach; gastric carcinoma
Parent terms: is a stomach cancer; is a carcinoma
Child terms with annotated genes: gastric adenocarcinoma (14)
Evidence codes: IEA electronic annotation

Associated genes (7):
- ECM5 (Ecm5p): marker via orthology, IEA based on KDM5A (Hsa)
- CRM1 (exportin CRM1): marker via orthology, IEA based on XPO1 (Hsa)
- VMA5 (H(+)-transporting V1 sector ATPase subunit C): marker via orthology, IEA based on ATP6V1C1 (Hsa)
- JHD2 (histone demethylase): marker via orthology, IEA based on KDM5A (Hsa)
- GIS1 (histone demethylase GIS1): marker via orthology, IEA based on KDM4A (Hsa), KDM4C (Hsa)
- MRE11 (MRX complex nuclease subunit): implicated via orthology, IEA based on MRE11 (Hsa)
- RPH1 (Rph1p): marker via orthology, IEA based on KDM4A (Hsa), KDM4C (Hsa)

Further genes annotated to more specific terms (13):
- CTA1 (catalase A)
- CTK1 (cyclin-dependent serine/threonine protein kinase CTK1)
- CTT1 (catalase T)
- GPX1 (glutathione peroxidase GPX1)
- GPX2 (glutathione peroxidase GPX2)
- HOG1 (mitogen-activated protein kinase HOG1)
- HYR1 (peroxiredoxin HYR1)
- MUP1 (Mup1p)
- NOP13 (Nop13p)
- POL2 (DNA polymerase epsilon catalytic subunit)
- PTP1 (tyrosine protein phosphatase PTP1)
- PTP3 (tyrosine protein phosphatase PTP3)
- RNY1 (ribonuclease T2)
